# regulation of postsynaptic density protein 95 clustering

Organism: Sus scrofa
Source: Gene Ontology annotations
Aspect: biological process
Evidence codes: IEA electronic annotation

Any process that modulates the frequency, rate or extent of postsynaptic density protein 95 clustering.

Genes annotated directly (1):
- CDH2 (cadherin 2): involved in, IEA

Identifier: GO:1902897
Synonyms: regulation of Dlg4 clustering; regulation of post-synaptic density protein 95 clustering; regulation of PSD-95 clustering
Parent terms: is a regulation of protein localization to membrane; is a regulation of postsynaptic density organization
Regulates: regulates postsynaptic density protein 95 clustering
